intralobar artery
Mus musculus, Alliance of Genome Resources curated wild-type expression

Identifier: EMAPA:37091
Parent terms: is a artery
Aspect: anatomical structure

Genes expressed here (1):
- Nkx3-1 (NK3 homeobox 1): (TS28, RNA in situ) PMID:9621431
